Organism: Homo sapiens
Source: Comparative Toxicogenomics Database

Marker or mechanism genes (24):
- PADI4 (peptidyl arginine deiminase 4): PMID 34322788, 34363436
- TP63 (tumor protein p63): PMID 27543511
- CDKN2A (cyclin dependent kinase inhibitor 2A): PMID 24952746
- KRAS (KRas proto-oncogene, GTPase): PMID 24952746
- SOD2 (superoxide dismutase 2): PMID 20461718
- MST1R (macrophage stimulating 1 receptor): OMIM 617075
- ERBB3 (erb-b2 receptor tyrosine kinase 3): PMID 24952746
- ARID1A (AT-rich interaction domain 1A): PMID 24952746
- CSTA (cystatin A): PMID 20461718
- CLCN3 (Cl-/H+ antiporter 3): PMID 22108225
- AKT2 (AKT serine/threonine kinase 2): PMID 24952746
- MMP2 (matrix metallopeptidase 2): PMID 20461718
- MIR346 (microRNA 346): PMID 27501413
- PTEN (phosphatase and tensin homolog): PMID 24952746
- SYNE1 (spectrin repeat containing nuclear envelope protein 1): PMID 24952746
- CDKN2B-AS1 (CDKN2B and CDKN2A antisense cis and trans regulatory RNA 1): PMID 28117929
- LINC00324 (long independently transcribed non-coding RNA 324): PMID 34322788
- CCND1 (cyclin D1): PMID 24952746
- TNFRSF8 (TNF receptor superfamily member 8): PMID 27543511
- ERBB2 (erb-b2 receptor tyrosine kinase 2): PMID 24952746
- BAP1 (BRCA1 associated deubiquitinase 1): PMID 24952746
- ERCC1 (ERCC excision repair 1, endonuclease non-catalytic subunit): PMID 20605357
- PIK3CA (phosphatidylinositol-4,5-bisphosphate 3-kinase catalytic subunit alpha): PMID 24952746
- TP53 (tumor protein p53): PMID 24952746

Disease: Nasopharyngeal Carcinoma
Identifier: MESH:D000077274
